Organism: Homo sapiens
Source: MSigDB C2, Enrichment Map gene sets

Genes (9):
- NFKB1 (nuclear factor kappa B subunit 1)
- TNF (tumor necrosis factor)
- RELA (RELA proto-oncogene, NF-kB subunit)
- GSS (glutathione synthetase)
- HEL-75
- SOD1 (superoxide dismutase 1)
- XDH (xanthine dehydrogenase)
- CXCL8 (C-X-C motif chemokine ligand 8)
- GPX1 (glutathione peroxidase 1)

Pathway: BIOCARTA_FREE_PATHWAY
